Organism: Homo sapiens
Source: Harmonizome dataset Roadmap Epigenomics Histone Modification Site Profiles (part 1 of 3)
Set type: histone modification site profile
Association: gene-histone modification site profile associations by modification of histone near gene in cell or tissue
Measurement: histone DNA-binding by ChIP-seq

Genes (6494):
HAAO, MARCKS, DCHS2, IL15, SLC18B1, PPDPF, SHROOM1, TMEM170B, TMED2, PRDX6, PEG10, TMEM167A, TBK1, SACK1B, APPBP2, ECD, LSM6, TUBGCP6, ATP6AP2, ZFAND6, LRRC57, DYNLRB1, ACE, NUP214, RET,
MAGI3, TRIM32, PPFIBP2, BMPR1B, PECR, SLC49A3, UXT, RNFT2, AP3S2, HLTF, RSL1D1, ALG10, H1-10-AS1, PHF21A, C1orf56, C1QTNF1, STK33, WDR38, MINDY4, RELL2, RIBC1, GPR143, PWWP2A, NT5C3A, RTN4R,
LGALS8-AS1, BAALC-AS2, FNTA, SHLD1, FBLN7, RPS25, CAP2, NNAT, IQCB1, BRI3, NOD1, ZNF579, PIGB, ESR2, SNX13, ITCH, MED20, MARCHF2, TTLL9, GPATCH4, C1orf87, SCUBE3, ALDH1L1, RWDD3, FHIT,
RAB11FIP4, GBF1, KIF3C, ZC3H12C, ZNF343, LSM7, PPP1R12C, LMBR1, TALDO1, SH3GL2, MSRB1, GEMIN8, STOX1, CALCR, NDRG3, DYNLT1, GMDS, HCG18, ISY1-RAB43, ARMH3, MGST3, IL17RA, GNB1L, UBN1, PCOTH,
DPH5, SLC30A10, MED12L, NOVA2, CARMIL3, PCDHB15, WIPF3, KCTD11, MNMIP1, PSMD10, COQ4, C7orf25, POT1, MIR3665, MED10, MTSS2, HES1, TBC1D15, RACGAP1, ZNF555, ALG12, SOWAHD, RNF182, ASTN2, TRMT61A,
MBOAT2, KLHL5, HAUS5, RUNDC3B, VEGFC, SFMBT1, TCAIM, RPAP3, KLHL22, TEKT2, LANCL1, NADSYN1, MTFR1L, NPHP1, TCEAL3, AZI2, MLXIPL, TRIM44, CCDC122, CFAP410, TP53TG1, PROK2, PDE1C, ITGB4, FPGT-TNNI3K,
MPPED1, MIR4785, OXLD1, CFAP161, STK38, FYN, SDHAF2, DDOST, CLPX, SLC35A4, ZNF830, OXTR, NUP153, NANS, ALDH1B1, TSN, IRAG1-AS1, RNF32-DT, MCTP1, MMP16, PNKP, ARSJ, NHSL2, GTF3C1, SHPK,
RANBP10, L3MBTL4, SLC15A4, ZFAND4, GTF3C6, FASTKD3, PLEKHH1, ANXA6, BTBD6, IGFBP4, PARP16, P4HA2, BRPF3, CPNE8, CLASP1, MAPK9, LARS1, EBP, TAF9, ZNF12, IQCH, DNAJC24, AKAIN1, TRAPPC14, NKX3-1,
HAX1, ANO9, SLAIN1, DHRS1, KIAA0825, MLKL, EIF4EBP3, FZD8, PCDHAC1, LIMCH1, ZFAND1, TVP23B, CCDC13, BICD2, MIR1538, WASH2P, NECTIN1, AS3MT, BFAR, EIF4EBP2, C1orf174, ABAT, PDHA1, GLIPR1L2, TRIP12,
DNAH1, CMC4, MRPL38, ORC1, WDR70, NKIRAS1, SLC22A17, STX17, MRPL58, TRAM1L1, LRRC1, MRPS18C, SPAG17, ING3, AKAP8L, RFX8, PSME3IP1, PRSS23, LYSMD2, B9D1, TMEM101, RMND5A, SNX18, PEX11A, FAM117B,
MTARC2, MLH1, PON3, GDAP1L1, ZNF213, IGSF9, DDX50, TRNAU1AP, SCIN, RRN3, DCP2, PDK4, NIP7, SMARCE1, MED9, ATP5ME, PPFIA1, ST3GAL5, CLN8, CBX8, ABCF3, ZSWIM3, MIR1282, RWDD1, SMIM26,
DNAJC30, SLC37A2, H2BC6, MIR4479, SH2D5, PRDM15, FN3K, ZIK1, FNIP1, FBXO42, H2BC5, ADAMTSL4, QRSL1, IGFBP3, AK7, TTC28-AS1, FAM13A, HARBI1, ZNF182, SKA3, HSPE1, PCDHB9, ARHGEF10, BMF, CPPED1,
BAHD1, PLBD1, PCDHGB6, ATF6B, PPP1R3F, ASH2L, FASTKD4, RFC1, RMC1, ETV5, ZNF747, HEATR5A, CDK5RAP1, ATXN7L1, SNW1, SPSB4, HMGCLL1, RDH10, CARD8-AS1, CDK19, ASPHD2, CRELD2, GABPB1-IT1, INPP5A, CSRNP1,
DHFR2, MAP3K8, PMS2P1, OSBPL9, TXNRD1, DDIT4, LOC100507250, TMED5, KIF17, LOC392232, ALKBH8, PPP1R13B, CTTN, NCR1, EXOSC5, SYF2, HSPE1-MOB4, PPP3CA, RUNDC1, ZNF614, MBD3, TPP1, PTPRJ, ARIH2, SSU72,
PSMC5, LRRC23, CEP295, CRISPLD2, VAMP5, TMED9, PPP1R26, CAST, PREB, VSTM2A, SDC3, INSYN2A, EWSR1, AVEN, KIAA1328, GPS2, ECI1, TBCC, DUSP15, ELP6, RAPGEF5, NEAT1, UFD1, CMPK2, DRD2,
XRCC4, PRR19, LRRFIP2, PMS1, SCAND1, NUDT16L2P, CTC1, HGS, COX19, STAT2, CEP76, SIRT5, SLC27A3, CAMK2D, RTBDN, SH3RF3, PALM, PTPRD, GLRX5, CCDC77, NLRX1, TRIM61, BEND6, CENPC, VSTM4,
DPCD, ZNF487, NIPSNAP3A, NOL4L, UNC5A, LMBRD2, SLC25A35, TSSK3, DNAAF4-CCPG1, BCL2L12, SLC16A13, KCNJ8, NOL7, CHUK, BCL10, ING5, PRMT2IP, AMIGO2, RXRA, OARD1, LOC646999, NDUFA9, C2orf76, SMIM8, SRRM4,
MAP2K2, GAPVD1, PLCD3, NOAZFP, LRRC56, DERL2, WDR54, MRPS25, SPECC1L, SYT11, SNRPA1, KRAS, EXO1, UBL5, C1QTNF2, RAB27A, RABL2A, RAB11FIP2, SYNCRIP, ODAD4, SLC39A6, SGMS2, HNRNPH2, AGBL4, AQP3,
ATF2, KCNB2, RASGRF1, SLIT3, DAPK3, AOX1, ACP1, YIPF1, NEXN, SUPT6H, DIRAS2, COL27A1, TTC32, ZNF333, TAF9B, KATNAL2, HERC5, FIBCD1, RYR3, TBXA2R, CCDC15, SCRT2, ZNF266, ANGPTL2, DBI,
SLC6A11, SLC35H1, MRPS27, GNG3, TOX4, PARVA, NPAS2, GLI4, DDX41, PTOV1, SLC9B2, RBM8A, ZNF783, SUCLG2, APOC1, MTHFD1, SIK2, DTX3L, ECE1, DTWD1, ZAR1, PLAGL2, FMNL1, PDE4DIP, KCTD9,
MEIOC, ENDOV, YRDC, PNMT, AGBL3, SNORD58C, PRICKLE1, RNF152, B3GALT6, NIN, JHY, FRG1BP, MRPL49, SLC35D3, SNORA3A, RAMAC, PLPPR5, COIL, PFKP, FAAH, LHX6, CFAP276, FRMD4B, METRN, ABCC4,
GAS7, KDM4D, SCFD1, THADA, VPS4A, HNRNPA2B1, PCSK4, HTT, KCNAB2, METTL24, IFT81, DPYSL5, RPUSD3, SIVA1, KBTBD4, RARS2, VGLL2, KTN1, KCTD16, COLCA1, SNUPN, MGAT3, ECHDC3, FLYWCH2, NRDE2,
C17orf100, TRIM65, TRPA1, MSI1, RFX1, MTX2, MFSD6, LOC283299, TSPAN33, GABRA3, MIR760, CCDC93, CYCS, UBE2L6, FXYD7, CFAP210, WDR93, IGFBPL1, TMX2-CTNND1, S100PBP, TRIM46, NUSAP1, COX6B2, ATP10D, LTV1,
DUSP5, SPAG5, ACOT1, EMC4, MOSPD2, PLK4, PON2, ZNF318, ARSD, RNF4, FIGNL1, GRPEL1, TERT, ITGA8, RSPH3, PDCD6IP, ULK4, EVA1B, WASF3, KMT2E, VAMP1, SDHD, GLB1L3, PRC1, SCNM1,
PPP4R1L, KXD1, KCTD7, TUBGCP5, AMIGO1, ARSA, ANKRD18A, GRK4, ZSWIM2, ZFAND2B, TBL1X, NET1, TMEM164, GEMIN6, SNORD101, RNF170, PCLO, SNRNP40, MPV17, CYP2U1, MRC2, WBP2, NDUFA7, ARHGEF28, GSC2,
SEMA6D, CYTH1, ESD, ABCB7, LOC100289361, SYNJ2BP, GNG11, AFAP1, PPP1R3D, HNRNPK, MAN1A1, C1RL, GCC2, SMC5, LETMD1, NIPSNAP3B, STAC, ATAD3A, ARFGAP1, PAIP2B, MTIF3, NGDN, DHX8, AHI1, PLPPR3,
AKT2, GINS2, SLC18A2, EMC3, RHPN1, SOX7, ACSL6, TXN2, PRR5, HDAC9, SAP18, GNPDA1, ZNF346, HAT1, TOR1AIP2, C3orf70, TMCO4, SEH1L, RAD52, TMX4, ACACA, KLF11, NECTIN3, ANKRD13C-DT, TADA3,
CEP83, NRF1, TRMT10B, KCNE3, PRPF38A, MIR2861, TBC1D24, LYSET, CNTLN, ARID5B, MTNR1A, PMS2P5, ADCK2, ADAM33, HIGD2B, CENPB, VPS26A, HSPA2, MIR423, HLA-H, NUDT8, IGHMBP2, TSEN2, SELENBP1, ZBTB8B,
SOX21, TSC22D3, RASSF5, SORCS3, CADPS, PI4KA, KCNJ12, POM121L2, METTL16, ALKBH4, KTN1-AS1, FAM156A, BMS1, TOR4A, LINC00612, MAPK12, POLR1C, RPL19, LMX1B, CDK5R2, RXFP3, HDHD2, MAPK4, GFPT1, CHRNB4,
PALS1, GTF2E2, ARMC3, ATP9B, GPR137C, ANAPC7, VEZT, SCG3, NOG, ZNF454, PIP4P1, TRIM13, GJB2, ZNF671, ZNF815P, OTUD6B, CDKL3, ACSF2, TMEM87B, CHST6, GSS, PCDHGA10, MTARC1, RAB1A, RRM2B,
PNMA2, ARFGEF1, LOX, ZBTB40, PCOLCE2, KIZ, PSMD14, STT3A, MORC2, TBC1D30, SART3, SMC6, ARF4, SREK1, NKAPD1, COQ5, SUPT16H, PEX39, COA6, NDUFA6, SH3RF2, STIMATE-MUSTN1, LRFN5, PLEKHM2, TSGA10,
IMMP1L, MKS1, CFAP97, C3orf80, UGDH, MARF1, TIFA, ARPC3, GAS2L3, PPFIBP1, COL1A2, PCNA, RAP1GAP, TOM1L2, TRIM33, MCF2L-AS1, SFSWAP, MOB2, CHAMP1, BCL2L11, CLDN23, NUP160, INPP4A, NAALAD2, GLRX,
PUS3, KLF5, PLAGL1, TBC1D8, ACTR10, CYB5D2, PSMD3, CDC14B, ABCC8, DYNLL1, CLN6, GPCPD1, GPS1, PCDHA6, LSAMP, C1QTNF4, CHMP2B, PCK2, C3orf62, TUBA4A, CC2D1A, PARK7, SSBP2, LOC389765, MGAT5B,
NEK4, C8orf48, PLXND1, MTTP, ENTPD3-AS1, GMPPB, SIX6, AGO4, ZSCAN1, RRBP1, ZNF433, LSM3, MGC72080, RAPGEF2, UCP1, UBE2D3, BBLN, POMC, GMCL1, SLC13A5, BCAS4, PRTFDC1, GSTK1, SSPN, IL6ST,
SLC71A2, LINC00092, BDKRB2, CYP4V2, TMEM38B, NTAN1, TIPIN, KDM5D, EGR4, SNORD104, CHGA, PLCD1, ZNF639, SMAGP, SLC9A3-OT1, PIKFYVE, KCNIP2, CPEB3, FADS6, PCDH9, GNPTG, AP1G1, CMTM4, PPP4R2, LRRC3,
NR2C1, ZCCHC7, RAB5C, MOAP1, LOC100499489, CEPT1, CCDC28A, TRAM1, POP4, APCDD1L, SDHAF4, CFAP65, SLC9B1, BAG1, ZNF28, CCDC71, SCARB1, HERPUD2, FAM201A, MOB3C, ADAMTS5, FAM3A, CDIN1, PTGER3, PRRG4,
LLGL1, ATG13, AMT, ADAM22, BCAR3, PCBP1-AS1, LRRC75A, MKI67, IL1RAP, ZNF254, GMNC, BOC, NRM, RETREG1, GRIPAP1, MAP4K2, LRP3, EAF1, FARS2, ITIH5, ADAMTS20, RIC1, FDPS, PAF1, SCAMP1,
FAM167A, SFT2D2, FBXL13, NMRK1, KATNIP, ZNF669, PTPN13, RASSF8, TMEM9B, COX7A2, NFKB2, TACR3, ALKAL1, SLC38A10, SH3BGRL2, LMOD1, LOC100130987, TCF3, CHMP3, SAV1, PLPP4, CSTF2T, STAC2, HNRNPA1L2, LAMTOR4,
H1-10, SLCO2A1, ZNF564, ODAD2, ZNF846, TAF1A, CBLB, NMD3, JUND, CERCAM, USP49, TRAK2, BRF1, ACTN3, SEC23A, GAS2L1, HCG11, KIF7, NEIL2, ARHGAP23, SLC35F6, MSTO1, MTRF1, RNF187, EPB41L5,
CHCHD7, LDAH, SCLY, ANXA7, TLCD2, TNS3, ASB6, ASXL2, TRIM21, ANKRD33B, POLA1, TP53BP1, HTR3A, USP27X, ZNF140, WDR48, SMG7, DDX12P, ATP11B, MYH10, AADAT, TMEM108, SARS1, ASIC1, ZNF319,
KLC3, DNTTIP2, NSD2, TMF1, RNU12, ERCC6L2, LNX1, PRORP, SMG7-AS1, SOX3, GARRE1, NDUFB3, ANKRD13D, EGFEM1P, PIMREG, MOK, H2BC15, RITA1, CREBBP, TRAPPC10, NTAQ1, NUDT13, DCTN1, INSM2, BNIP3L,
SPIN2B, USP13, AHCY, LHFPL6, RPGR, RPS6KL1, AP4E1, SHISA4, ATOX1, ABCC3, SLC4A11, BLM, CHL1, CCDC159, VAMP4, PDGFRB, HAUS2, GSPT2, RTN4IP1, CA2, HIKESHI, PPARGC1A, FLJ16779, POLA2, ISG20,
FZD2, NEURL2, CHPT1, RCSD1, ABCB9, ACBD3, NUP188, MOCS3, ZSWIM7, RAB14, MYBL1, EYA4, TMEM94, ZNF138, ABRAXAS1, OMA1, PIF1, ST3GAL3, BSN, SNORA57, ZNF358, VPS13C, ELOVL2, UBE2D4, PRSS12,
BUD23, ZNF605, NTPCR, ERP29, EXOSC6, PDE12, C3orf38, MAPK8IP3, B3GNT3, LINC02872, SPATC1L, SLFN12, FRMD6-AS1, CCDC83, ZNF284, CPLANE2, RAB30, PORCN, EPS8, CYS1, PPCS, GPM6B, TUBD1, CCDC170, TTC38,
LOC729609, ZDHHC23, TUT1, RDM1, LOC100507462, ADGRL1, ZC3HAV1L, CRTC1, TMEM145, KCNJ10, SERPINB8, HMG20A, MTF1, PAXX, MCUB, ATP8B1, PHETA1, TCEANC, STX18, LRCH2, POLR3B, RABGEF1, SCTR, RASD2, NABP1,
IER5, DANCR, DEMA1, COPG2, TRABD, MIR210HG, NRSN1, PTPRE, MLNR, KLK13, USP11, INTS9, TSPYL3, KCNJ2, SAP30L, LIMA1, POLR2J3, ELAC2, SEC23IP, EIF1AX, CAMTA2, FAM86FP, DHX57, UBA6, TSR3,
SLC22A4, RPPH1, FAAP100, KPNA5, MIF4GD, CEP19, SESN1, CNOT4, LARS2, PEX1, IFFO2, POLDIP2, TRPC6, SMG1, C19orf44, CLPTM1L, TSPAN12, NDFIP2, INTS10, NR2C2AP, PRICKLE4, CYP2J2, YPEL1, PIGC, ARHGEF37,
CD82, SANBR, KIN, PXYLP1, SPATS2, COQ7, IDH3A, ARL6, FAN1, ATG4A, FBXL12, SNHG10, KIF13A, PSMA6, EDEM3, LYPLA1, ORC3, CTAGE7P, SH2D4A, TEAD4, MARCHF5, ALG6, RBSN, TPR, FBXO16,
CFAP91, SUGT1P1, CYB561D1, GPR3, TNFRSF10A, EFNB1, IQSEC1, MAGOH, TMC4, YWHAH-AS1, NPHP4, MEA1, FBXO32, EIF2A, NPFFR1, PRXL2A, HMSD, SSX2IP, MYO5A, HACL1, TSC1, GRAMD2A, SOS2, EIF4H, IFT88,
ZNF707, ZSCAN12, ACOT11, CRIP1, CTNNA2, HDAC11, PRPF39, PLD3, SWSAP1, VPS33A, CNPY3, RALBP1, MANBAL, AK8, LENG1, HERC3, SLC44A3, MBTPS1, MOSPD1, NEK9, AEBP1, DPY30, DNAJC28, CHEK2, ASL,
POLR3H, SNAI1, CD99L2, PASK, SKA1, PIK3CA, FAM86DP, ENO4, CAB39L, CKMT2, FGF20, RNF166, SLIT1, DCBLD2, CYC1, VPS37B, RAB3IP, ALDH9A1, KLF15, ZNF862, SMAD9, LRIG1, ZNF618, SEMA5A, PYGO2,
CACNA2D1, ITGB5, TIGD7, PSMB2, BMP8A, TMSB10, ZMPSTE24, CAT, ERCC2, RPL23AP82, GPR137B, TSR2, GNAI1, DHRS3, ZNF10, ARL2, PCSK7, PALS2, RSPRY1, CIAPIN1, ZNF302, CBL, DDIT4L, ZNF784, EIF4E2,
ELP1, NBN, CAMLG, MXD4, MAPKAPK5, RPA2, MIR1539, CDKL2, CTDP1, TMEM219, KLF7, EHD1, EMC7, INKA2, ARMC9, TBCK, STMN3, NBR1, PDIA3, HOMEZ, LENG8, ADAM5, TBC1D9B, MAP3K13, LYRM4,
STK10, SASH1, ZNF79, TMEM79, NOL10, LOC728730, NDUFB2, GPRC5A, SETD3, TTLL11, IQUB, EPC1, PVR, RELL1, ACAT1, MFAP3, ENTPD7, PRKAA1, UTP4, AP3B1, HP1BP3, OSER1, TMX2, FLRT3, IFT54,
ZNF641, MAPT, DCTPP1, PSMG3, MIB1, PPP1R13L, SLC7A3, HEATR1, TUBA1B, MIR3124, LRIF1, SF3B5, GRK5, METTL23, CCN2, PLXNA3, MCOLN2, SLC25A46, FXYD6-FXYD2, LOC644554, WDR7, ZFP30, CCDC180, H4C15, LETM1,
CD99P1, LINGO3, GPRASP1, RBAK-RBAKDN, TMEM135, NEGR1, TSACC, PHKA1, LOC391322, DDX60L, BCAP29, CAMTA1, TMEM18, RAB10, PTGFR, SLC68A1, PEAK1, MIR4322, MRPL1, ZNF565, PLCG2, STX4, COX16, MASP1, AFAP1L1,
YIPF5, TGOLN2, FTH1, KRT19, NWD2, FBXL9P, CHGB, BAZ1B, MORN2, ARFIP1, UBR7, RAB11FIP5, KBTBD7, EOLA2, RFX4, PGGT1B, CEP41, FOXP4, ABHD2, RNF181, ZFR, SMYD4, WDR45, FSTL5, TICRR,
IRF6, B3GAT2, ALK, GEN1, GATAD1, LPIN1, METTL1, ZNF791, PRXL2C, F2R, OGFRL1, BDNF-AS, CROT, GPALPP1, WARS2, MTMR12, ADGRL4, GCNT2, SLC16A12, ZNF788P, SYNJ1, SLC66A1LP, RANBP9, USF3, FAM32A,
PRKACB, OSTF1, SKP2, TBC1D1, TIMM17A, SUV39H1, SLC25A33, DDI2, NUDT2, MRPS2, CCDC169, NUBPL, POLB, MFN1, POLD2, WASHC2A, PIAS3, MTCL3, MSC, ZNF621, MIR638, CACNB2, LGR6, PLEKHA3, ENTPD6,
SORT1, TBXAS1, AKR7A2, SENP3-EIF4A1, LRIG2, CLTB, IPPK, HINT2, PRTG, UGGT2, POLR1E, ZFPM2, ZNF839, LHFPL3, FCHSD1, EPHA1, ZNF772, CHAC1, ACVR1, CRBN, GNA13, RPRD1A, SRGAP3, SOAT1, GTF3C5,
LIN7C, SLC17A5, POLR1H, CBY1, TUBB6, DYNC1LI1, RPP25L, H2AC15, MEF2B, MICALL1, ZNF273, PHAX, CDC42SE2, RGS17, PEX12, IDH3G, ANKRD13C, ANKRD49, RWDD4, PCGF5, CDH7, RHCG, TCTN3, BASP1-AS1, WDR74,
SNAI2, CTSA, RBX1, APBA3, BLMH, EEF1AKMT3, VCF2, ATRNL1, HTRA3, ZNF775, NCAPH2, C1orf122, MICOS10, FTO, UCP2, SMIM7, ARL6IP6, WWOX, SMTNL2, PTPRM, DBN1, RNH1, TWF2, ITGB8, CRTAC1,
HSD17B11, TBC1D9, CNIH3, STAM, SERTAD3, RNF215, HTRA2, NOL9, SHANK3, PEBP1, ATL2, ATP1B2, TEX22, CNNM4, CTNNA1, TMEM183BP, GTF3C2, DIAPH3, ZNF660, LIMK1, ZNF702P, ACTA2, CD24, ASB13, CT62,
SNORD74, PDCL3, FAM86C1P, OGFOD1, DIPK1C, CLIP1, SRP14, IKZF5, FAM174A, GNMT, EMC2, EPHB1, KLHDC4, HDHD5-AS1, C22orf23, INTS12, KANK1, BMAL2, TOB2, GPAT4, MAGEL2, CDC40, USP40, PCDHA10, MYO6,
NUP98, DENND5A, TMEM8B, BAG5, LOC100506469, HTR2C, ZNF763, KPNA6, HEMK1, B9D2, HS1BP3, NBEAL1, ABCD2, ABHD15, PMVK, LTBP1, UTP20, LRRC34, TMOD2, KIFAP3, SLC20A1, CLMN, WDR49, DUS3L, SMOC1,
PBK, TIMM44, NUP58, GAL, CACNA1B, ATP2C2, DGCR6, GATAD2A, TENT5A, PPP1R37, CD2BP2, CCDC85C, SLC46A1, LYRM7, YY1, DRG2, DLEU7, WT1-AS, TMEM256, GPX7, DHX35, WNK1, SLC32A1, RBM7, EIF3J,
NUP107, NDUFS3, PRKCQ, DNAJA2, ZFP91-CNTF, BOLA1, COA1, LPP, MVB12B, GTPBP10, JPH3, CHDH, BRCC3, CSF1, UBXN8, AKAP9, SMARCD3, HPCAL4, ST20-MTHFS, LOC374443, GGH, ALDH2, HADHB, RPF2, ITFG1,
POLR3C, AREL1, SLC4A4, ATG14, DRAM1, CA8, SLC39A1, FAM171A1, NUDT16, TEFM, ZNF568, PIGK, CCNA1, CARS1, MGC16275, ARRDC4, DDX51, RHOD, SAXO6, PIGX, FRMD3, KIF20A, QDPR, LSS, GPBP1L1,
LOC554206, RFC2, CASP3, ARL16, SLBP, COG8, RRAGC, TSC2, PLD5, LMTK1, ATM, COBLL1, NME4, ATF7, GTF2A2, XXYLT1, PICK1, DLD, STRN4, EFHC1, SENP1, MLYCD, YES1, CAND2, NDUFAF5,
ENTREP2, LPCAT3, VPS26C, KCNA5, MAFG, SCN9A, NFS1, H2AC25, MTERF2, NAP1L6P, TEX264, MED11, SAMHD1, TMEM242, BCKDHB, MSL3B, HES7, ZNF600, KYAT1, MAPRE3, KCNJ4, C16orf95, HMCES, MRPL47, CHRAC1,
DISP1, DEPDC1, CASC15, ZNF816-ZNF321P, TNS2, DSCAM, ZBTB5, DACT2, SACS, ARIH2OS, PANK1, ANKRD18B, ZNF416, THOC7, TRMT10C, TTC28, BZW2, ZNF764, ERICH6B, ILRUN, MTMR8, LATS2, C2CD3, ZNF414, PHAF1,
DCP1A, CAMKV, TMEM215, TMBIM1, CFAP69, MAP3K6, MIR4674, BUD13, RNF32, SEC16A, ADPRH, MIOS, GABRG1, PMM1, RHOH, ARFGEF2, C3orf52, LRRC8C-DT, SRXN1, TWF1, BBOF1, TMEM126B, ZNF594, PAOX, DKC1,
TERF2IP, THEM4, CBX3P2, NSUN7, THAP12, POPDC1-AS1, RIBC2, IRF7, HNMT, HSPA4, CAPN5, ZNF697, MIR3153, ARRB2, NDUFA8, LINC00467, HSCB, DNAI7, TPD52, UACA, BAIAP3, GLDN, FGFR1OP2, PLEC, SEPTIN6,
THBS1, CTDSPL, RPS6KB1, ZFX, C8orf33, PJVK, ZNF876P, SPIN3, SHISAL2B, NSMF, KLF14, SLC35E1, MON1A, MMS22L, NAA38, IFIT1, CCNDBP1, TRAPPC5, REV3L, CEP89, ZFP37, SULT1C2, LIPG, ARPC1A, MATCAP2,
EFHD2, BMP2, CNTN4, LOC100288846, CYREN, UPRT, NEMP1, EML1, PPP1R42, TMEM179, SLC30A1, CCDC34, RUSF1, CSK, TSC22D1, GFRA2, SEC11C, MPDU1, LOC100505658, SLC35B1, CRACR2A, AHR, RNF144B, RAPGEF3, COQ9,
ALDH4A1, HSPA4L, PIK3R5, LCMT1, GLYCTK, ZBTB24, ZNF552, IGFBP7, PPT1, LOC150776, NKX6-1, WDR11, CASC2, HELZ, FBXW2, DNER, FAM114A1, CFDP1, PRKCH, DBT, SLIRP, CNPY2, ADAT2, CIB1, ZNF573,
MCM3AP, ENGASE, CYBRD1, TXNDC16, TM6SF1, OVOL2, GPR173, COA8, PCGF6, MIR191, SH3BGR, RPL23AP7, LURAP1, USP48, HDLBP, FNIP2, C11orf71, KCNF1, TGFB1I1, RXRG, SEPTIN5, RYK, SAMD12, HIRIP3, CADM1,
FBF1, DPP6, MIR3184, RETREG3, GOLM2, DRAM2, NDUFAF1, ERMAP, TTC7A, ZNF420, PDE3A, IRS2, RPAP1, PLLP, CFAP263, LOC100507501, DLL3, MSH3, CELSR1, PPP2R5C, RNF138P1, RASGRP1, SLC30A5, ADAP1, SCAF8,
MTMR14, WIPF1, LRRC8C, ZNF230, DNAJB11, AKTIP, IMPA2, MIR647, LOC220729, GNAZ, IRF2BP2, TTPA, YY1AP1, MIR1181, MEGF9, MIR4256, ERICH6, GK, NAGPA, INTS13, ITGA1, TTLL3, CNIH1, EXOC8, ISG20L2,
DCAF1, DCTD, SBSPON, VTRNA1-1, LAMC1, SF3B3, ZZEF1, OSR2, SGSH, PGM3, NTN3, MED12, KRT18, RNF20, MPZL3, RPL30, BRF2, NDRG1, KIF13B, FSTL1, ZNF189, DHDH, MIR4523, ZKSCAN4, NXT1,
ATP8A1, RNPC3, CETN2, SYDE1, IRS4, ZDHHC4, NUDT9, DPH1, CREBRF, CSNK1A1, SLC25A28, DYRK3, RAD21L1, FBXO30, CIRSR, DNAH14, PPHLN1, ZDHHC8BP, DDX54, PAG1, OIP5, THAP2, TTYH2, MRPL21, RTL8A,
FAM149B1, TMEM179B, ZNF575, ABHD18, ARPC4-TTLL3, MRM2, PLK3, TRPC1, MIR4651, ICE1, RIOK2, NOTCH3, SRSF12, SELENOT, CLCN5, FAM110C, GCLM, PPP1CB, KCNQ1, LOC440173, ATP6AP1, CTSZ, ANKRD18DP, SUPT7L, CWC22,
RMI2, ANKRD16, VMA12, TBC1D22A, EPC2, SLC49A4, RAB11B, SLMAP, WDR83OS, TCTN2, FYCO1, MTRR, ZNF490, MSANTD3, APOB, UQCRC1, GPRIN3, NCAPH, NTF3, ZBTB39, HACD4, CIAO3, NCOR2, MTRF1L, ZNF146,
AUP1, PAICS, BBS10, CEP152, BICDL1, IMPACT, ZFP64, ARHGAP24, GAB2, VPS9D1, OAT, SLC43A2, ERMP1, LTBP2, LOC375196, ACAT2, AMER3, MAK16, CFAP92, CTXN2, GPC4, MIPOL1, ZNF436-AS1, GNPAT, HEBP2,
ZNF251, DNAJC19, TARS1, ASB16-AS1, ATP23, HDAC6, BBS12, MIR4453, LINS1, DPY19L2, ISOC1, TSPAN6, TAF5, NUDT21, MGMT, FRY, SLC35E4, ZNF222, UBXN10, ZSCAN21, ZNF684, SESN3, ZCRB1, PPP3CB, FKBP9,
PAFAH2, ADAMTS15, RPL9, MCFD2, PCDHA4, ENPP1, HSD17B14, PEX26, KIF19, ZNF668, LRCH3, TMEM25, PLAC9, KRABD3, WT1, LPAR3, NFE2L1, ZNF512, SENP7, UPF3A, PISD, DEDD, LSR, PRP4K, SYTL2,
CTNNBL1, KCNT1, CUL3, WDR33, ASIC2, NUDT7, NHP2, SGSM1, GTPBP4, TMEM120A, SCYL3, COMMD3, XRCC2, NCK2, FAM111A, ZNF160, FBXL20, PHF1, CHIC1, DYNC2I2, PCNT, GBX1, PELI2, DBF4, LZTS3

Set: H3K9ac_H1
